# bone resorption

Organism: Macaca mulatta
Source: Gene Ontology annotations
Aspect: biological process
Evidence codes: IBA biological aspect of ancestor; IEA electronic annotation

The process in which specialized cells known as osteoclasts degrade the organic and inorganic portions of bone, and endocytose and transport the degradation products.

Genes annotated directly (1):
- ACP5 (acid phosphatase 5, tartrate resistant): involved in, IBA

Genes annotated directly: involved in, IEA (10):
RAB3D PTH PRKACA SRC TRAF6 PTH1R GPR55 TNFSF11 TPP1 PTK2B

Identifier: GO:0045453
Parent terms: is a tissue homeostasis; part of bone remodeling
